# interleukin-13 receptor complex

Organism: Mus musculus
Source: Gene Ontology annotations
Aspect: cellular component
Evidence codes: IEA electronic annotation; ISO sequence orthology

A protein complex that binds interleukin-13; consists of two chains, interleukin-13 receptor alpha1 chain and interleukin-4 receptor alpha chain.

Genes annotated directly (3):
- Il13ra1 (interleukin 13 receptor, alpha 1): part of, IEA; ISO
- Il13 (interleukin 13): part of, IEA; ISO
- Il4ra (interleukin 4 receptor, alpha): part of, IEA; ISO

Identifier: GO:0005898
Synonyms: IL-13 receptor complex
Parent terms: is a plasma membrane signaling receptor complex
